# DLEU7

Organism: Homo sapiens
Source: miEAA, NPInter mature

microRNAs (6):
hsa-miR-876-3p hsa-miR-3167 hsa-miR-27b-3p hsa-miR-193b-3p hsa-miR-193a-3p hsa-miR-342-3p
